Organism: Schizosaccharomyces pombe
Source: PomBase single-locus phenotype annotations (part 6 of 7)

Genes whose perturbation gives this phenotype, continued:
- klp6: klp6delta (deletion, microscopy) PMID:23697806
- SPOM_SPAC1687.23C: SPAC1687.23cdelta (deletion, microscopy) PMID:23697806
- thi1: thi1delta (deletion, microscopy) PMID:23697806
- mug35: mug35delta (deletion, microscopy) PMID:23697806
- sst4: sst4delta (deletion, microscopy) PMID:23697806
- SPOM_SPBC14C8.11C: SPBC14C8.11cdelta (deletion, microscopy) PMID:23697806
- lvs1: lvs1delta (deletion, microscopy) PMID:23697806
- cbh1: cbh1delta (deletion, microscopy) PMID:23697806
- vsl1: vsl1delta (deletion, microscopy) PMID:23697806
- vps28: vps28delta (deletion, microscopy) PMID:23697806
- pfl7: pfl7delta (deletion, microscopy) PMID:23697806
- SPOM_SPAC1805.10: ccz1delta (deletion, microscopy) PMID:23697806
- mod21: mod21delta (deletion, microscopy) PMID:23697806
- his6: his6delta (deletion, microscopy) PMID:23697806
- hif2: hif2delta (deletion, microscopy) PMID:23697806
- SPOM_SPBC2A9.02: SPBC2A9.02delta (deletion, microscopy) PMID:23697806
- mug95: mug95delta (deletion, microscopy) PMID:23697806
- SPOM_SPBC1683.12: SPBC1683.12delta (deletion, microscopy) PMID:23697806
- SPOM_SPBC1E8.03C: SPBC1E8.03cdelta (deletion, microscopy) PMID:23697806
- pku80: pku80delta (deletion, microscopy) PMID:23697806
- ckb2: ckb2delta (deletion, microscopy) PMID:23697806
- SPOM_SPBC1683.02: dea3delta (deletion, microscopy) PMID:23697806
- noc12: noc12delta (deletion, microscopy) PMID:23697806
- SPOM_SPBC577.11: SPBC577.11delta (deletion, microscopy) PMID:23697806
- arp10: arp10delta (deletion, microscopy) PMID:23697806
- SPOM_SPAC186.08C: ldh1delta (deletion, microscopy) PMID:23697806
- cox4: cox4delta (deletion, microscopy) PMID:23697806
- rps1702: rps1702delta (deletion, microscopy) PMID:23697806
- ser2 (phosphoserine phosphatase Ser2): ser2delta (deletion, microscopy) PMID:23697806
- SPOM_SPBC9B6.11C (CCR4/nocturin family endoribonuclease): SPBC9B6.11cdelta (deletion, microscopy) PMID:23697806
- tlc4 (TLC domain-containing protein Tlc4): tlc4delta (deletion, microscopy) PMID:23697806
- SPOM_SPAC22E12.18: SPAC22E12.18delta (deletion, microscopy) PMID:23697806
- ade9: ade9delta (deletion, microscopy) PMID:23697806
- fap1: fap1delta (deletion, microscopy) PMID:23697806
- mrz1: mrz1delta (deletion, microscopy) PMID:23697806
- dug1: dug1delta (deletion, microscopy) PMID:23697806
- vtc4: vtc4delta (deletion, microscopy) PMID:23697806
- swt1: swt1delta (deletion, microscopy) PMID:23697806
- mag2: mag2delta (deletion, microscopy) PMID:23697806
- cho1: cho1delta (deletion, microscopy) PMID:23697806
- grt1: grt1delta (deletion, microscopy) PMID:23697806; grt1delta (deletion, microscopy) PMID:11058086
- cox10: cox10delta (deletion, microscopy) PMID:23697806
- los1: los1delta (deletion, microscopy) PMID:23697806
- SPOM_SPCC569.06: SPCC569.06delta (deletion, microscopy) PMID:23697806
- SPOM_SPBC83.12: SPBC83.12delta (deletion, microscopy) PMID:23697806
- hot13: hot13delta (deletion, microscopy) PMID:23697806
- mug125: mug125delta (deletion, microscopy) PMID:23697806
- tif51: tif51delta (deletion, microscopy) PMID:23697806
- raf2: raf2delta (deletion, microscopy) PMID:23697806
- SPOM_SPAC26F1.08C: SPAC26F1.08cdelta (deletion, microscopy) PMID:23697806
- bun62: bun62delta (deletion, microscopy) PMID:23697806
- gmh3: gmh3delta (deletion, microscopy) PMID:23697806
- nas2: nas2delta (deletion, microscopy) PMID:23697806
- SPOM_SPAC5D6.04: SPAC5D6.04delta (deletion, microscopy) PMID:23697806
- rpl3801: rpl3801delta (deletion, microscopy) PMID:23697806
- mrx21: mrx21delta (deletion, microscopy) PMID:23697806
- frg1: frg1delta (deletion, microscopy) PMID:23697806
- ptp4: ptp4delta (deletion, microscopy) PMID:23697806
- SPOM_SPAC19G12.09: SPAC19G12.09delta (deletion, microscopy) PMID:23697806
- SPOM_SPCC965.14C: fcy1delta (deletion, microscopy) PMID:23697806
- arg41: arg41delta (deletion, microscopy) PMID:23697806
- SPOM_SPAC11D3.18C: SPAC11D3.18cdelta (deletion, microscopy) PMID:23697806
- atp16: atp16delta (deletion, microscopy) PMID:23697806
- ank1: ank1delta (deletion, microscopy) PMID:23697806
- SPOM_SPBP4H10.19C: cnx2delta (deletion, microscopy) PMID:23697806
- snr1: snr1delta (deletion, microscopy) PMID:23697806
- SPOM_SPAC11D3.08C: SPAC11D3.08cdelta (deletion, microscopy) PMID:23697806
- fma1: fma1delta (deletion, microscopy) PMID:23697806
- mks1: mks1delta (deletion, microscopy) PMID:23697806
- naa38: naa38delta (deletion, microscopy) PMID:23697806
- pac2: pac2delta (deletion, microscopy) PMID:23697806; pac2delta (deletion, microscopy) PMID:8536311
- fun14: fun14delta (deletion, microscopy) PMID:23697806
- nup60: nup60delta (deletion, microscopy) PMID:23697806
- ght8: ght8delta (deletion, microscopy) PMID:23697806
- pol5: pol5+ (wild_type, Overexpression, microscopy) PMID:16816948
- spo15 (mitotic and meiotic spindle pole body protein, gamma tubulin complex linker-related Spo15): spo15delta (deletion, microscopy) PMID:23697806
- SPOM_SPAC10F6.17C: ptc5delta (deletion, microscopy) PMID:23697806
- spn7: spn7delta (deletion, microscopy) PMID:23697806
- SPOM_SPBC409.18 (phosphatidic acid phosphatase): SPBC409.18delta (deletion, microscopy) PMID:23697806
- SPOM_SPBC14C8.15: SPBC14C8.15delta (deletion, microscopy) PMID:23697806
- SPOM_SPAC1687.21: SPAC1687.21delta (deletion, microscopy) PMID:23697806
- mpf1: mpf1delta (deletion, microscopy) PMID:23697806
- pho84: pho84delta (deletion, microscopy) PMID:23697806
- SPOM_SPAC31G5.21: SPAC31G5.21delta (deletion, microscopy) PMID:23697806
- elp5: elp5delta (deletion, microscopy) PMID:23697806
- mak2: mak2delta (deletion, microscopy) PMID:23697806; mak2delta (deletion, microscopy) PMID:11758939; mak2::LEU2 (disruption, Null, microscopy) PMID:11179424
- sre2: sre2delta (deletion, microscopy) PMID:23697806
- SPOM_SPAC926.02: SPAC926.02delta (deletion, microscopy) PMID:23697806
- hrk1: hrk1delta (deletion, microscopy) PMID:23697806
- rec11 (meiotic cohesin complex STAG protein Rec11): rec11delta (deletion, microscopy) PMID:23697806
- atg2: atg2delta (deletion, microscopy) PMID:23697806
- SPOM_SPBC12C2.01C: SPBC12C2.01cdelta (deletion, microscopy) PMID:23697806
- trs8501 (TRAPP complex subunit Trs85): trs8501delta (deletion, microscopy) PMID:23697806
- SPOM_SPAC1039.08: soa1delta (deletion, microscopy) PMID:23697806
- SPOM_SPAC4H3.04C: SPAC4H3.04cdelta (deletion, microscopy) PMID:23697806
- snd302 (pho88 family protein): snd302delta (deletion, microscopy) PMID:23697806
- SPOM_SPBC4B4.12C: SPBC4B4.12cdelta (deletion, microscopy) PMID:23697806
- spe2: spe2delta (deletion, microscopy) PMID:23697806
- fas1: fas1delta (deletion, microscopy) PMID:23697806
- SPOM_SPAC13C5.05C: SPAC13C5.05cdelta (deletion, microscopy) PMID:23697806
- sno1 (glutamine aminotransferase subunit): sno1delta (deletion, microscopy) PMID:23697806
- exg3: exg3+ (wild_type, Overexpression, microscopy) PMID:20852022; exg3delta (deletion, microscopy) PMID:23697806
- spn5: spn5delta (deletion, microscopy) PMID:23697806
- pex3: pex3delta (deletion, microscopy) PMID:23697806
- spt2: spt2delta (deletion, microscopy) PMID:23697806
- mug132 (protein Mug132): mug132delta (deletion, microscopy) PMID:23697806
- lsb4: lsb4delta (deletion, microscopy) PMID:23697806
- lin1: lin1delta (deletion, microscopy) PMID:23697806
- cho2: cho2delta (deletion, microscopy) PMID:23697806
- sgo1: sgo1delta (deletion, microscopy) PMID:23697806
- grx3: grx3delta (deletion, microscopy) PMID:23697806
- fbp1: fbp1delta (deletion, microscopy) PMID:23697806
- SPOM_SPAPB1A11.02: SPAPB1A11.02delta (deletion, microscopy) PMID:23697806
- atp4: atp4delta (deletion, microscopy) PMID:23697806
- mfr1: mfr1delta (deletion, microscopy) PMID:23697806
- rax2: rax2delta (deletion, microscopy) PMID:23697806
- cox8: cox8delta (deletion, microscopy) PMID:23697806
- SPOM_SPCC320.08: qtp1delta (deletion, microscopy) PMID:23697806
- SPOM_SPAC5H10.04: SPAC5H10.04delta (deletion, microscopy) PMID:23697806
- epr1: epr1delta (deletion, microscopy) PMID:23697806
- pcf3: pcf3delta (deletion, microscopy) PMID:23697806
- rbm17: rbm17delta (deletion, microscopy) PMID:23697806
- pkl1: pkl1delta (deletion, microscopy) PMID:8898367
- xap5: xap5delta (deletion, microscopy) PMID:23697806
- ubp9: ubp9delta (deletion, microscopy) PMID:23697806
- pmp3: pmp3delta (deletion, microscopy) PMID:23697806
- prt2: prt2delta (deletion, microscopy) PMID:23697806
- SPOM_SPAC11D3.09: agm1delta (deletion, microscopy) PMID:23697806
- ibp1: ibp1delta (deletion, microscopy) PMID:23697806
- SPOM_SPAC959.06C: SPAC959.06cdelta (deletion, microscopy) PMID:23697806
- tda3: btn3delta (deletion, microscopy) PMID:23697806
- put2: put2delta (deletion, microscopy) PMID:23697806
- SPOM_SPCC613.02: SPCC613.02delta (deletion, microscopy) PMID:23697806
- trm1: trm1delta (deletion, microscopy) PMID:23697806; trm1delta (deletion, microscopy) PMID:10611485
- dbl8: dbl8delta (deletion, microscopy) PMID:23697806
- SPOM_SPCPB1C11.02: SPCPB1C11.02delta (deletion, microscopy) PMID:23697806
- rps1402: rps1402delta (deletion, microscopy) PMID:23697806
- fio1: fio1delta (deletion, microscopy) PMID:23697806
- mug165: mug165delta (deletion, microscopy) PMID:23697806
- SPOM_SPAPB1A10.08: SPAPB1A10.08delta (deletion, microscopy) PMID:23697806
- stm1: stm1delta (deletion, microscopy) PMID:23697806
- pmc1: pmc1delta (deletion, microscopy) PMID:23697806
- muk1: muk1delta (deletion, microscopy) PMID:23697806
- cid11: cid11delta (deletion, microscopy) PMID:23697806
- nts1: nts1delta (deletion, microscopy) PMID:23697806
- rpl1701: rpl1701delta (deletion, microscopy) PMID:23697806
- lub1: lub1delta (deletion, microscopy) PMID:23697806
- bro1: bro1delta (deletion, microscopy) PMID:23697806
- SPOM_SPAC9.06C: mta3delta (deletion, microscopy) PMID:23697806
- dnt1: dnt1delta (deletion, microscopy) PMID:23697806
- gls2: gls2delta (deletion, microscopy) PMID:23697806
- iss9: iss9delta (deletion, microscopy) PMID:23697806
- gep3: gep3delta (deletion, microscopy) PMID:23697806
- trx2: trx2delta (deletion, microscopy) PMID:23697806
- png2: png2delta (deletion, microscopy) PMID:23697806
- pex13: pex13delta (deletion, microscopy) PMID:23697806
- tma19: tma19delta (deletion, microscopy) PMID:23697806
- rik1: rik1delta (deletion, microscopy) PMID:23697806
- SPOM_SPAPB24D3.03: agm2delta (deletion, microscopy) PMID:23697806
- stt4: stt4delta (deletion, microscopy) PMID:23697806
- gor2: gor2delta (deletion, microscopy) PMID:23697806
- mat3-Mi (mating type M-specific polypeptide Mi at silenced MAT3 locus): mat3-Midelta (deletion, microscopy) PMID:23697806
- cox6: cox6delta (deletion, microscopy) PMID:23697806
- gsk3: gsk3delta (deletion, microscopy) PMID:23697806; gsk3delta (deletion, microscopy) PMID:8524294
- SPOM_SPAC1952.08C: SPAC1952.08cdelta (deletion, microscopy) PMID:23697806
- wsp1: wsp1+ (wild_type, Knockdown, microscopy) PMID:15615784; wsp1delta (deletion, microscopy) PMID:15615784
- mug184: mug184delta (deletion, microscopy) PMID:23697806
- bmt5: bmt5delta (deletion, microscopy) PMID:23697806
- ssz1: ssz1delta (deletion, microscopy) PMID:23697806
- arg11 (N-acetyl-gamma-glutamyl-phosphate reductase/acetylglutamate kinase): arg11delta (deletion, microscopy) PMID:23697806
- atp17: atp17delta (deletion, microscopy) PMID:23697806
- cps1: cps1delta (deletion, microscopy) PMID:23697806
- SPOM_SPCC613.03: ssp120delta (deletion, microscopy) PMID:23697806
- nup61: nup61delta (deletion, microscopy) PMID:23697806
- ime4: ime4delta (deletion, microscopy) PMID:23697806
- xan1: xan1delta (deletion, microscopy) PMID:23697806
- alp7: alp7delta (deletion, microscopy) PMID:23697806
- rpl502 (60S ribosomal protein L5): rpl502delta (deletion, microscopy) PMID:23697806
- spt4: spt4delta (deletion, microscopy) PMID:23697806
- rpl2702: rpl2702delta (deletion, microscopy) PMID:23697806
- gmh1: gmh1delta (deletion, microscopy) PMID:23697806
- aut12: mon1delta (deletion, microscopy) PMID:23697806
- apl3: apl3delta (deletion, microscopy) PMID:23697806
- SPOM_SPAPB2C8.01: pfl10delta (deletion, microscopy) PMID:23697806
- mrpl1: mrpl1delta (deletion, microscopy) PMID:23697806
- irc20: irc20delta (deletion, microscopy) PMID:23697806
- qtr1: qtr1delta (deletion, microscopy) PMID:23697806
- sst1: sst1delta (deletion, microscopy) PMID:23697806
- rpa34: rpa34delta (deletion, microscopy) PMID:23697806
- btb2 (BTB/POZ family ubiquitin-type ligase substrate adaptor Btb2): btb2delta (deletion, microscopy) PMID:23697806
- hrd302: hrd302delta (deletion, microscopy) PMID:23697806
- gid5: gid5delta (deletion, microscopy) PMID:23697806
- nic1: nic1delta (deletion, microscopy) PMID:23697806
- rqt3: rqt3delta (deletion, microscopy) PMID:23697806
- itr1: itr1delta (deletion, microscopy) PMID:23697806
- SPOM_SPBPJ4664.02: SPBPJ4664.02delta (deletion, microscopy) PMID:23697806
- lys1: lys1delta (deletion, microscopy) PMID:23697806
- cha4: cha4delta (deletion, microscopy) PMID:23697806
- pqr1: pqr1delta (deletion, microscopy) PMID:23697806
- plr1: plr1delta (deletion, microscopy) PMID:23697806
- mbf1: mbf1delta (deletion, microscopy) PMID:23697806
- lcp1: lcp1delta (deletion, microscopy) PMID:23697806
- atp14 (F1-ATPase subunit H): atp14delta (deletion, microscopy) PMID:23697806
- rps1701: rps1701delta (deletion, microscopy) PMID:23697806
- mug130: mug130delta (deletion, microscopy) PMID:23697806
- tvp15: tvp15delta (deletion, microscopy) PMID:23697806
- php2: php2delta (deletion, microscopy) PMID:23697806
- erg2: erg2delta (deletion, microscopy) PMID:23697806
- mug62: mug62delta (deletion, microscopy) PMID:23697806
- SPOM_SPBC215.11C: SPBC215.11cdelta (deletion, microscopy) PMID:23697806
- ufd2: ufd2delta (deletion, microscopy) PMID:23697806
- SPOM_SPBC3H7.05C: acn1delta (deletion, microscopy) PMID:23697806
- SPOM_SPAC7D4.08: SPAC7D4.08delta (deletion, microscopy) PMID:23697806
- svf2: svf2delta (deletion, microscopy) PMID:23697806
- SPOM_SPAC4H3.06: rss1delta (deletion, microscopy) PMID:23697806
- abc3: abc3delta (deletion, microscopy) PMID:23697806
- mok13: mok13delta (deletion, microscopy) PMID:23697806
- fhl1: fhl1delta (deletion, microscopy) PMID:23697806
- SPOM_SPBC21H7.03C (multiple inositol polyphosphate phosphatase): SPBC21H7.03cdelta (deletion, microscopy) PMID:23697806
- git3 (G-protein-coupled receptor Git3): git3delta (deletion, microscopy) PMID:23697806
- SPOM_SPAC2E12.03C (vacuolar basic amino acid transmembrane transporter): SPAC2E12.03cdelta (deletion, microscopy) PMID:23697806
- SPOM_SPCC126.08C: SPCC126.08cdelta (deletion, microscopy) PMID:23697806
- cdc42: cdc42+ (wild_type, Overexpression, microscopy) PMID:9660817
- elo1: elo1delta (deletion, microscopy) PMID:23697806
- yak3: yak3delta (deletion, microscopy) PMID:23697806
- sen1: sen1delta (deletion, microscopy) PMID:23697806
- ade5 (phosphoribosylglycinamide formyltransferase): ade5delta (deletion, microscopy) PMID:23697806
- atp2 (F1F0 ATP synthase subunit beta): atp2delta (deletion, microscopy) PMID:23697806
- prt1: prt1delta (deletion, microscopy) PMID:23697806
- ani2: ani2delta (deletion, microscopy) PMID:23697806
- SPOM_SPBP22H7.04: mrx15delta (deletion, microscopy) PMID:23697806
- gld1: gld1delta (deletion, microscopy) PMID:23697806
- bit61: bit61delta (deletion, microscopy) PMID:23697806
- vps901: vps901delta (deletion, microscopy) PMID:23697806
- pfl8: pfl8delta (deletion, microscopy) PMID:23697806
- SPOM_SPBC21B10.09 (acetyl-CoA transporter): SPBC21B10.09delta (deletion, microscopy) PMID:23697806
- omh4: omh4delta (deletion, microscopy) PMID:23697806; omh4delta (deletion, microscopy) PMID:19054127
- eri1: eri1delta (deletion, microscopy) PMID:23697806
- vps26: vps26delta (deletion, microscopy) PMID:23697806
- SPOM_SPBC1271.05C: SPBC1271.05cdelta (deletion, microscopy) PMID:23697806
- eno101: eno101delta (deletion, microscopy) PMID:23697806
- art1: art1delta (deletion, microscopy) PMID:23697806; art1delta (deletion, microscopy) PMID:25428987
- hsp3105: hsp3105delta (deletion, microscopy) PMID:23697806
- cmk2: cmk2delta (deletion, microscopy) PMID:23697806; cmk2delta (deletion, cell growth assay) PMID:11886858; cmk2delta (deletion, microscopy) PMID:12135745
- mpg2: mpg2delta (deletion, microscopy) PMID:23697806
- csc2 (FAR complex subunit Csc2): csc2delta (deletion, microscopy) PMID:23697806
- SPOM_SPCC965.13: SPCC965.13delta (deletion, microscopy) PMID:23697806
- ndk1: ndk1delta (deletion, microscopy) PMID:23697806
- npp1: npp1delta (deletion, microscopy) PMID:23697806
- SPOM_SPAC29E6.07: SPAC29E6.07delta (deletion, microscopy) PMID:23697806
- mek1: mek1delta (deletion, microscopy) PMID:23697806
- saf4: saf4delta (deletion, microscopy) PMID:23697806
- SPOM_SPBC1604.03C: SPBC1604.03cdelta (deletion, microscopy) PMID:23697806
- SPOM_SPBC83.16C: SPBC83.16cdelta (deletion, microscopy) PMID:23697806
- chp2: chp2delta (deletion, microscopy) PMID:23697806
- SPOM_SPBPB2B2.08: SPBPB2B2.08delta (deletion, microscopy) PMID:23697806
- SPOM_SPBP4H10.18C: SPBP4H10.18cdelta (deletion, microscopy) PMID:23697806
- SPOM_SPCC794.04C: SPCC794.04cdelta (deletion, microscopy) PMID:23697806
- sec73: sec73delta (deletion, microscopy) PMID:23697806
- lap2: lap2delta (deletion, microscopy) PMID:23697806
- ksp1: ksp1delta (deletion, microscopy) PMID:23697806
- SPOM_SPAC14C4.10C: SPAC14C4.10cdelta (deletion, microscopy) PMID:23697806
- ccs1: ccs1delta (deletion, microscopy) PMID:23697806
- toc1: toc1delta (deletion, microscopy) PMID:23697806
- mpa1: mpa1delta (deletion, microscopy) PMID:23697806
- dtd1: dtd1delta (deletion, microscopy) PMID:23697806
- SPOM_SPAP27G11.14C: SPAP27G11.14cdelta (deletion, microscopy) PMID:23697806
- SPOM_SPCC285.05: SPCC285.05delta (deletion, microscopy) PMID:23697806
- SPOM_SPBP4H10.07: SPBP4H10.07delta (deletion, microscopy) PMID:23697806; SPBP4H10.07delta (deletion, microscopy) PMID:15797925
- fml2: fml2delta (deletion, microscopy) PMID:23697806
- yta12: yta12delta (deletion, microscopy) PMID:23697806
- pex5: pex5delta (deletion, microscopy) PMID:23697806
- lam2: lam2delta (deletion, microscopy) PMID:23697806
- thi4: thi4delta (deletion, microscopy) PMID:23697806
- cox12: cox12delta (deletion, microscopy) PMID:23697806
- mug86: mug86delta (deletion, microscopy) PMID:23697806
- mde6: mde6delta (deletion, microscopy) PMID:23697806
- get2: get2delta (deletion, microscopy) PMID:23697806
- rgf1: rgf1delta (deletion, microscopy) PMID:23697806
- cbf12: cbf12delta (deletion, microscopy) PMID:23697806
- dbl1: dbl1delta (deletion, microscopy) PMID:23697806
- dlc2: dlc2delta (deletion, microscopy) PMID:23697806
- vip1: vip1delta (deletion, microscopy) PMID:23697806
- rpl4101: rpl4101delta (deletion, microscopy) PMID:23697806
- ysa1: ysa1delta (deletion, microscopy) PMID:23697806
- leu3: leu3delta (deletion, microscopy) PMID:23697806
- klp5 (kinesin-8 family plus-end directed microtubule motor Klp5): klp5delta (deletion, microscopy) PMID:23697806
- pmd1: pmd1delta (deletion, microscopy) PMID:23697806
- mfs3: mfs3delta (deletion, microscopy) PMID:23697806
- SPOM_SPAC323.04: SPAC323.04delta (deletion, microscopy) PMID:23697806
- aly1 (arrestin-related trafficking adapter): aly1delta (deletion, microscopy) PMID:23697806
- irc6: irc6delta (deletion, microscopy) PMID:23697806
- akr1: akr1delta (deletion, microscopy) PMID:23697806
- bye1: bye1delta (deletion, microscopy) PMID:23697806
- urg3: urg3delta (deletion, microscopy) PMID:23697806
- rpl2002: rpl2002delta (deletion, microscopy) PMID:23697806
- swd1: swd1delta (deletion, microscopy) PMID:23697806
- grx1 (glutaredoxin Grx1): grx1delta (deletion, microscopy) PMID:23697806
- ura3: ura3delta (deletion, microscopy) PMID:23697806
- tps1: tps1delta (deletion, microscopy) PMID:23697806
- cig1: cig1delta (deletion, microscopy) PMID:23697806
- pof11: pof11delta (deletion, microscopy) PMID:23697806
- coa1 (cytochrome oxidase complex assembly protein coa1): coa1delta (deletion, microscopy) PMID:23697806
- dbl2: dbl2delta (deletion, microscopy) PMID:23697806
- SPOM_SPAC25A8.03C: SPAC25A8.03cdelta (deletion, microscopy) PMID:23697806
- ctf1: ctf1delta (deletion, microscopy) PMID:23697806
- erg32 (C-5 sterol desaturase Erg32): erg32delta (deletion, microscopy) PMID:23697806
- ubc13: ubc13delta (deletion, microscopy) PMID:23697806
- hmo1: hmo1delta (deletion, microscopy) PMID:23697806
- rti1: rti1delta (deletion, microscopy) PMID:23697806
- bqt3: bqt3delta (deletion, microscopy) PMID:23697806
- SPOM_SPBC23G7.13C: SPBC23G7.13cdelta (deletion, microscopy) PMID:23697806
- spa2: spa2delta (deletion, microscopy) PMID:23697806; spa2delta (deletion, microscopy) PMID:25428987
- meu26: meu26delta (deletion, microscopy) PMID:23697806
- fmp40: sel0delta (deletion, microscopy) PMID:23697806
- emc10: emc10delta (deletion, microscopy) PMID:23697806
- SPOM_SPAC29B12.14C: SPAC29B12.14cdelta (deletion, microscopy) PMID:23697806
- bhd1 (folliculin bhd1): bhd1delta (deletion, microscopy) PMID:23697806
- SPOM_SPAC9E9.04: SPAC9E9.04delta (deletion, microscopy) PMID:23697806
- hat1: hat1delta (deletion, microscopy) PMID:23697806
- meu25: meu25delta (deletion, microscopy) PMID:23697806
- npg1: npg1delta (deletion, microscopy) PMID:23697806
- aly3: aly3delta (deletion, microscopy) PMID:23697806
- mta1: mta1delta (deletion, microscopy) PMID:23697806
- pdt1 (Nramp family Mn(2+) transporter): pdt1delta (deletion, microscopy) PMID:14723709
- meu22: meu22delta (deletion, microscopy) PMID:23697806
- SPOM_SPBC8E4.05C: SPBC8E4.05cdelta (deletion, microscopy) PMID:23697806
- atg43: atg43-1 (partial_nucleotide_deletion, microscopy) PMID:23697806
- SPOM_SPAC1786.04 (uncharacterized protein): SPAC1786.04delta (deletion, microscopy) PMID:23697806
- SPOM_SPBC23G7.14: SPBC23G7.14delta (deletion, microscopy) PMID:23697806
- rsp1: rsp1delta (deletion, microscopy) PMID:23697806
- SPOM_SPBC20F10.03: SPBC20F10.03delta (deletion, microscopy) PMID:23697806
- cms1: cms1delta (deletion, microscopy) PMID:23697806
- vps1301 (lipid transfer protein): vps1301delta (deletion, microscopy) PMID:23697806
- gst4: gst4delta (deletion, microscopy) PMID:23697806
- tcb3: tcb3delta (deletion, microscopy) PMID:23697806
- dnf1: dnf1delta (deletion, microscopy) PMID:23697806
- ivn1: ivn1delta (deletion, microscopy) PMID:23697806
- SPOM_SPBP4H10.14C: SPBP4H10.14cdelta (deletion, microscopy) PMID:23697806
- nmt1: nmt1delta (deletion, microscopy) PMID:23697806
- mug5: mug5delta (deletion, microscopy) PMID:23697806; mug5delta (deletion, microscopy) PMID:25736293
- SPOM_SPAC222.13C: SPAC222.13cdelta (deletion, microscopy) PMID:23697806
- pfd6: pfd6delta (deletion, microscopy) PMID:23697806
- snx41: snx41delta (deletion, microscopy) PMID:23697806
- rho1: rho1delta (deletion, microscopy) PMID:23697806
- ste4: ste4delta (deletion, microscopy) PMID:23697806; ste4delta (deletion, microscopy) PMID:8816472
- did2: did2delta (deletion, microscopy) PMID:23697806
- trm11: trm11delta (deletion, microscopy) PMID:23697806
- SPOM_SPBC16E9.15: SPBC16E9.15delta (deletion, microscopy) PMID:23697806
- SPOM_SPCC191.03C: SPCC191.03cdelta (deletion, microscopy) PMID:23697806
- sil1: sil1delta (deletion, microscopy) PMID:23697806
- hel2: rqt1delta (deletion, microscopy) PMID:23697806
- tef103: tef103delta (deletion, microscopy) PMID:23697806
- rhb1 (Rheb GTPase Rhb1): rhb1+ (wild_type, Overexpression, microscopy) PMID:10835385
- rps1001: rps1001delta (deletion, microscopy) PMID:23697806
- wtf20 (wtf antidote-like meiotic drive suppressor Wtf20): wtf20delta (deletion, microscopy) PMID:23697806
- atg2402 (autophagy associated protein): atg2402delta (deletion, microscopy) PMID:23697806
- ice2: ice2delta (deletion, microscopy) PMID:23697806
- SPOM_SPBC1348.07: SPBC1348.07delta (deletion, microscopy) PMID:23697806
- pso2: pso2delta (deletion, microscopy) PMID:23697806
- sks2: sks2delta (deletion, microscopy) PMID:23697806
- tfb2: tfb2delta (deletion, microscopy) PMID:23697806
- dis32: dis32delta (deletion, microscopy) PMID:23697806
- put1: put1delta (deletion, microscopy) PMID:23697806
- ppk30 (Ark1/Prk1 family protein kinase Ppk30): ppk30delta (deletion, microscopy) PMID:23697806
- SPOM_SPBC21C3.12C: SPBC21C3.12cdelta (deletion, microscopy) PMID:23697806
- hen1: hen1delta (deletion, microscopy) PMID:23697806
- ure4: ure4delta (deletion, microscopy) PMID:23697806
- SPOM_SPCC1020.13C: SPCC1020.13cdelta (deletion, microscopy) PMID:23697806
- SPOM_SPAC2F3.07C: SPAC2F3.07cdelta (deletion, microscopy) PMID:23697806
- sco1: sco1delta (deletion, microscopy) PMID:23697806
- tms1: tms1delta (deletion, microscopy) PMID:23697806
- nab3: nab3delta (deletion, microscopy) PMID:23697806
- mug2: mug2delta (deletion, microscopy) PMID:23697806
- rhp41: rhp41delta (deletion, microscopy) PMID:23697806
- pma2: pma2delta (deletion, microscopy) PMID:23697806
- gut2 (glycerol-3-phosphate dehydrogenase Gut2): gut2delta (deletion, microscopy) PMID:23697806
- SPOM_SPAC11D3.06: SPAC11D3.06delta (deletion, microscopy) PMID:23697806
- gst1: gst1delta (deletion, microscopy) PMID:23697806
- mmf2: mmf2delta (deletion, microscopy) PMID:23697806
- SPOM_SPBP35G2.04C: SPBP35G2.04cdelta (deletion, microscopy) PMID:23697806
- ccp1: ccp1delta (deletion, microscopy) PMID:23697806
- SPOM_SPBP8B7.31: SPBP8B7.31delta (deletion, microscopy) PMID:23697806
- mdb1: mdb1delta (deletion, microscopy) PMID:23697806
- his5: his5delta (deletion, microscopy) PMID:23697806
- SPOM_SPAC26H5.09C: SPAC26H5.09cdelta (deletion, microscopy) PMID:23697806
- mti3: mti3delta (deletion, microscopy) PMID:23697806
- mce1: mce1delta (deletion, microscopy) PMID:23697806
- SPOM_SPAC16A10.03C: SPAC16A10.03cdelta (deletion, microscopy) PMID:23697806
- rps3001: rps3001delta (deletion, microscopy) PMID:23697806
- dph3: dph3delta (deletion, microscopy) PMID:23697806
- SPOM_SPAC4C5.03: SPAC4C5.03delta (deletion, microscopy) PMID:23697806
- rps2302: rps2302delta (deletion, microscopy) PMID:23697806
- rpp101: rpp101delta (deletion, microscopy) PMID:23697806
- bis1: bis1delta (deletion, microscopy) PMID:23697806
- odc1: odc1delta (deletion, microscopy) PMID:23697806
- gms1: gms1delta (deletion, microscopy) PMID:23697806
- ptl2: ptl2delta (deletion, microscopy) PMID:23697806
- slc1: slc1delta (deletion, microscopy) PMID:23697806
- did4: did4delta (deletion, microscopy) PMID:23697806
- ypt7: ypt7delta (deletion, microscopy) PMID:23697806
- atf31: atf31delta (deletion, microscopy) PMID:23697806
- sum2: sum2delta (deletion, microscopy) PMID:23697806
- mlo2: mlo2delta (deletion, microscopy) PMID:23697806
- uck2: uck2delta (deletion, microscopy) PMID:23697806
- vps60: vps60delta (deletion, microscopy) PMID:23697806
- tac1: tac1delta (deletion, microscopy) PMID:23697806
- fft2: fft2delta (deletion, microscopy) PMID:23697806
- adi1: adi1delta (deletion, microscopy) PMID:23697806
- SPOM_SPAC186.03: SPAC186.03delta (deletion, microscopy) PMID:23697806
- wwm3: wwm3delta (deletion, microscopy) PMID:23697806
- bud20: bud20delta (deletion, microscopy) PMID:23697806
- his3: his3delta (deletion, microscopy) PMID:23697806
- rps2402: rps2402delta (deletion, microscopy) PMID:23697806
- ofd1: ofd1delta (deletion, microscopy) PMID:23697806
- utp20: utp20delta (deletion, microscopy) PMID:23697806
- ubc7: ubc7delta (deletion, microscopy) PMID:23697806
- cds1: cds1::ura4 (disruption, Null, microscopy) PMID:7723827; cds1delta (deletion, microscopy) PMID:23697806
- puf1: puf1delta (deletion, microscopy) PMID:23697806
- rps002: rps002delta (deletion, microscopy) PMID:23697806
- ssr3: ssr3delta (deletion, microscopy) PMID:23697806
- ppk22: ppk22delta (deletion, microscopy) PMID:23697806
- pcf1: pcf1delta (deletion, microscopy) PMID:23697806
- arf6: arf6delta (deletion, microscopy) PMID:23697806
- neo1: neo1delta (deletion, microscopy) PMID:23697806
- cbs2: cbs2delta (deletion, microscopy) PMID:23697806
- pdp1: pdp1delta (deletion, microscopy) PMID:23697806
- ire1: ire1delta (deletion, microscopy) PMID:23697806
- hsp16: hsp16delta (deletion, microscopy) PMID:23697806
- ppk6: ppk6delta (deletion, microscopy) PMID:23697806
- pof2: pof2delta (deletion, microscopy) PMID:23697806
- blt1: blt1delta (deletion, microscopy) PMID:23697806
- mam4: mam4delta (deletion, microscopy) PMID:23697806
- ctf8: ctf8delta (deletion, microscopy) PMID:23697806
- pdc1: pdc1delta (deletion, microscopy) PMID:23697806
- dph4: dph4delta (deletion, microscopy) PMID:23697806
- rrp17: rrp17delta (deletion, microscopy) PMID:23697806
- SPOM_SPBC428.10 (uncharacterized protein): SPBC428.10delta (deletion, microscopy) PMID:23697806
- hpm1: hpm1delta (deletion, microscopy) PMID:23697806
- gud1: gud1delta (deletion, microscopy) PMID:23697806
- SPOM_SPAC27D7.09C: SPAC27D7.09cdelta (deletion, microscopy) PMID:23697806
- cdc15: cdc15-delta1(IDR) (partial_amino_acid_deletion, Not assayed or wild type, microscopy) PMID:31509478
- SPOM_SPAC652.01: SPAC652.01delta (deletion, microscopy) PMID:23697806
- amt2 (plasma membrane ammonium transmembrane transporter Amt2): amt2delta (deletion, microscopy) PMID:23697806
- ymr1: ymr1delta (deletion, microscopy) PMID:23697806
- pdi4: pdi4delta (deletion, microscopy) PMID:23697806
- byr2: byr2delta (deletion, microscopy) PMID:23697806; byr2delta (deletion, microscopy) PMID:2046669
- pmp31: pmp31delta (deletion, microscopy) PMID:23697806
- aim22: aim22delta (deletion, microscopy) PMID:23697806
- SPOM_SPAC11D3.01C: SPAC11D3.01cdelta (deletion, microscopy) PMID:23697806
- meu6: meu6delta (deletion, microscopy) PMID:23697806
- dfg501: dfg501delta (deletion, microscopy) PMID:23697806
- ppt1: ppt1delta (deletion, microscopy) PMID:23697806
- msh3 (DNA mismatch repair protein): msh3delta (deletion, microscopy) PMID:23697806

Phenotype: viable vegetative cell with normal cell morphology
A cell phenotype observed in the vegetative growth phase of the life cycle in which a cell has normal volume, dimensions and shape, and is viable.
Identifier: FYPO:0002177
Synonyms: viable vegetative cell with normal cell shape and size; viable vegetative cell with normal morphology
Parent terms: is a normal vegetative cell morphology; is a viable vegetative cell
